Organism: Homo sapiens
Source: ChEA3 tissue library, skin
Content: genes co-expressed with the factor in samples of this tissue

Co-expressed genes (300):
FRRS1L, C5AR2, HAMP, NPFFR1, ZNF713, ZNF556, SAG, TSLIG3C, FCAR, MEFV, TCF23, RP11-307A17.2, SPIB, CA5A, MORN3, SCIMP, BCL2L15, RP11-586D19.1, ADGRD2, ZNF382, CEACAM22P, NCMAP, PPP5D1P, ASB18, ATP1A4,
F2RL3, PSPN, CTD-2521M24.4, ZNF793, TPTE2P2, TMEM266, ZBTB8B, MRPS17P1, NLRP12, SLC26A8, CTRC, AC156455.2, MYT1L, C2orf81, ABHD1, TMEM213, HCAR1, RP5-1000K24.2, CDC20B, KIF6, AP006285.1, AP006285.2, CATSPERG, AC110926.4, IL12RB1,
KIR3DX1, ZNF169, ACBD7, PTCHD1, POLN, OR51E2, ZNF383, ZNF554, PKD1L2, MOBP, RP11-169L17.3, YWHAQP5, CTCFL, CYP1A2, AC016712.1, CRX, FFAR4, CCDC198, PRR19, NIBAN3, PTGES3L, A1BG, DACT3, PDCD6IPP2, IYD,
TRIM73, CLNK, IZUMO2, PLEKHD1, CFAP97D1, PDZD7, PDE4C, ZNF665, CFAP92, SLC28A2, USHBP1, TERB1, SULT2A1, RP11-124D2.7, RP11-44F14.1, WDR31, ZNF774, RP11-566K19.12, RASGRP3, STMND1, SVOP, VSIG1, RPS6P20, FAM227A, AGXT,
AC073065.3, KCNK3, CTC-281F24.3, ZNF674, RP11-286N22.8, NMNAT1, RP11-58E21.1, NUGGC, GEMIN6, KLB, RHBG, ZKSCAN3, SLC36A2, AP4S1, MDS2, SLC11A1, ZIM3, CYP3A43, RP11-77H9.1, TMEM78, LGSN, CABP4, CHRNA7, RP11-809N15.3, KCNA7,
C2orf92, SCN3B, CTB-134H23.3, BEND2, SLC52A1, LINC03042, SRARP, DGKB, GRM6, RP11-153I24.5, LY9, LILRA2, LRRC74B, CCDC62, ST18, LILRA6, TMEM105, KCNG4, GALR1, KCTD19, MTCO1P25, ANKRD62, MSANTD1, DFFB, AARD,
FAM153CP, SMIM31, AGBL4, RP11-624J6.2, SLC13A5, TLCD3B, RP11-583F2.1, RP11-15G8.1, TLR10, MCF2L2, TTC16, SSTR2, ABCC6, HMGB1P39, CFAP74, MYCBPAP, GTF2IRD2, RP11-1016B18.1, SYT5, ZNF396, SV2C, RP11-270M14.1, TMEM130, CATIP, MPLKIP,
CHST6, PNLIPRP1, AC009967.3, P2RX5-TAX1BP3, HMGB1P8, LRRD1, STRC, ZNF843, MTFMT, ONECUT3, GOLGA6L22, CDH17, DIRAS2, AC063976.7, RPLP0P2, VENTXP4, TMEM145, ARL11, AC111200.2, PRAM1, FAM221A, IZUMO1, SPMIP5, DNAJC5B, CD300LG,
MAPT, ZNF835, CIBAR1P2, PRR27, LILRB1, RP11-339B9.1, ART4, OLA1P3, FCRL2, FBXO24, RP11-229P13.2, CMB9-22P13.1, GFI1B, UNGP1, RP11-153M7.3, FBXL18, CASP16P, DHODH, PABIR3, LAIR1, CAPS, TMEM116, WDR97, RBM22P2, NWD1,
WNT9B, GPR82, DAND5, SPACA6, EYS, OLA1P2, ZNF844, SLC35E3, LRTOMT, CRYBB2P1, BNIP3P28, RP11-346I3.2, C1orf167, KBTBD12, SLC19A3, CDH18, EXD1, BTNL9, GP2, BCL2L14, CDH7, CYP17A1, PDE6A, ZIK1P1, HAP1,
DUSP28, CREG2, LRRC57, BCAS4, C8orf34, ZNF829, SLC5A5, TMC2, ADAM29, RP1-217P22.2, ABRAXAS1, ZBTB8A, SLC14A2, COL28A1, CHRNB4, TOGARAM2, TMEM236, NR5A2, RP11-52B19.10, IAPP, FRMPD3, CATSPERB, RP11-804M7.1, RP11-111M22.2, AK9,
CCDC27, HRH4, ELOCP33, ACTG1P9, AL354828.1, ACOXL, EFCAB12, ZNF599, PLA2G2C, WBP2NL, RP11-483G21.3, ZNF660, TMPRSS11BNL, SPIRE2, SLC19A4P, FAM74A4, HYPK, PYHIN1, TMEM191C, KLHL35, SFXN2, TAS2R4, CLN3, NYAP2, ZNF716

Transcription factor: ZNF785 (zinc finger protein 785)
